Porcine enteric sapovirus swine/Cowden/1980/US: curated Gene Ontology annotations
Source: UniProt-GOA
Evidence codes: ISS sequence or structural similarity

ribonucleoside triphosphate phosphatase activity (molecular function, GO:0017111)
- ORF1 (Genome polyprotein): enables, ISS
